response to cadmium ion
Pseudomonas aeruginosa PAO1, Gene Ontology annotations

Any process that results in a change in state or activity of a cell or an organism (in terms of movement, secretion, enzyme production, gene expression, etc.) as a result of a cadmium (Cd) ion stimulus.

Identifier: GO:0046686
Synonyms: response to cadmium
Parent terms: is a response to metal ion
Child terms with annotated genes: stress response to cadmium ion (1)
Aspect: biological process
Evidence codes: IBA biological aspect of ancestor; IMP mutant phenotype

Genes annotated directly (3):
- PA0279 (transcriptional regulator): involved in, IBA
- PA0320 (hypothetical protein): involved in, IMP PMID:22990488
- PA2024 (ring-cleaving dioxygenase): involved in, IBA
